Second phase insulin secretion (SPI secr)
Therapeutic Target Database, clinical trial target



Drugs by highest clinical status
Phase 3: AGI-1067 (inhibitor)
